Organism: Homo sapiens
Source: Enrichr library Rummagene kinases
Set type: gene sets mined from supplementary tables of open-access papers
Resource: https://rummagene.com/

Genes (31):
ACSL6, AIFM3, ARID3A, ASCL2, ASXL1, AXIN2, CEBPA, CEP68, DIDO1, DUSP18, EPDR1, GGT7, GPR143, KCNK5, MLH1, MOCS3, PLAGL2, POFUT1, PRDX5, PTPRO, QPRT, RAB32, RNF43, SHROOM2, SHROOM4,
SLC39A5, SPINK1, TNNC2, UNKL, VAV3, ZSWIM3

Gene list: PMC9279158-41588 2022 1100 MOESM3 ESM.xlsx-Supplementary Table 4-Tian BRAF Mut DOWN BRAF
Study: PMC9279158
